Organism: Homo sapiens
Source: Gene Ontology annotations
Aspect: biological process
Evidence codes: IDA direct assay; IEA electronic annotation; IMP mutant phenotype; NAS non-traceable author statement; TAS traceable author statement

Genes annotated directly (8):
- MTERF1: involved in, IDA PMID:20550934; TAS PMID:9118945
- POLR2A (RNA polymerase II subunit A): involved in, IMP PMID:26700805; IEA
- SETX (senataxin): involved in, IMP PMID:26700805; IDA PMID:36864660; IEA
- TTF1: involved in, NAS PMID:7597036
- SMN1 (survival of motor neuron 1, telomeric): involved in, IMP PMID:26700805
- POLR3A (RNA polymerase III subunit A): involved in, IEA
- TTF2: involved in, TAS PMID:9748214; IEA
- PRMT5 (protein arginine methyltransferase 5): involved in, IMP PMID:26700805

Further genes annotated to more specific terms (35):
XRN2, POLR3K, POLR2H, POLR3E, POLR1C, POLR1F, POLR1D, POLR2E, PCF11, POLR1B, MAZ, POLR3F, SSU72L1, POLR1H, SSU72L5, SCAF8, POLR1E, SSU72L4, POLR3C, POLR3G, MTERF2, SSU72L3, POLR3D, POLR2K, CAVIN1,
POLR1G, POLR1A, POLR2L, SSU72L2, CRCP, POLR2F, POLR3H, SSU72L6, POLR3B, SSU72

GO term: DNA-templated transcription termination
The completion of transcription: the RNA polymerase pauses, the RNA-DNA hybrid dissociates, followed by the release of the RNA polymerase from its DNA template.
Identifier: GO:0006353
Synonyms: DNA-dependent transcription, termination; DNA-templated transcription, termination; termination of DNA-dependent transcription; termination of transcription, DNA-dependent
Parent terms: is a RNA biosynthetic process; part of DNA-templated transcription
Child terms with annotated genes: termination of RNA polymerase I transcription (15); termination of RNA polymerase II transcription (14); termination of RNA polymerase III transcription (17); termination of mitochondrial transcription (2)
